Hyperprolinemia Type I
Rattus norvegicus, SMPDB, Enrichment Map gene sets

Identifier: SMP0000361
Note: members projected from human orthologs

Genes (19):
- Gatm (glycine amidinotransferase)
- Got1 (glutamic-oxaloacetic transaminase 1)
- Eprs1 (glutamyl-prolyl-tRNA synthetase 1)
- Dao (D-amino-acid oxidase)
- Ass1 (argininosuccinate synthase 1)
- Oat (ornithine aminotransferase)
- Glud1 (glutamate dehydrogenase 1)
- Otc (ornithine transcarbamylase)
- Gamt (guanidinoacetate N-methyltransferase)
- Rars2 (arginyl-tRNA synthetase 2, mitochondrial)
- Cps1 (carbamoyl-phosphate synthase 1)
- Pycr2 (pyrroline-5-carboxylate reductase 2)
- Slc25a15 (solute carrier family 25 member 15)
- Arg1 (arginase 1)
- Ckb (creatine kinase B)
- Prodh1 (proline dehydrogenase 1)
- Asl (argininosuccinate lyase)
- Nos1 (nitric oxide synthase 1)
- P4ha3 (prolyl 4-hydroxylase subunit alpha 3)
